Organism: Mus musculus
Source: CellMarker 2.0
Tissue: Fetal liver
Condition: normal

Marker genes (2):
- Spp1 (secreted phosphoprotein 1): experiment (PMID 32690901)
- Epcam (epithelial cell adhesion molecule): experiment (PMID 32690901)

Cell type: Cholangiocyte, Fetal liver
Cell Ontology: CL:1000488
Papers: Comparative analysis of cell lineage differentiation during hepatogenesis in humans and mice at the single-cell transcriptome level. Cell research 2020 (PMID 32690901)
